SET1
Saccharomyces cerevisiae, YeastEnrichr library PPI Hubs BioGRID 2018

Set type: interaction partners of the named gene

Genes (52):
- JHD2 (histone demethylase)
- RPS24B (40S ribosomal protein eS24 RPS24B)
- CCR4 (CCR4-NOT core exoribonuclease subunit CCR4)
- SIR2 (NAD-dependent histone deacetylase SIR2)
- SNT1 (Snt1p)
- SDC1 (Sdc1p)
- SWD3 (Swd3p)
- CCT8 (chaperonin-containing T-complex subunit CCT8)
- CPR1 (peptidylprolyl isomerase CPR1)
- ISW1 (chromatin-remodeling ATPase ISW1)
- RPD3 (histone deacetylase RPD3)
- SIF2 (Sif2p)
- SPP1 (Spp1p)
- SWD2 (WD-repeat containing protein SWD2)
- BRE2 (Bre2p)
- SUM1 (Sum1p)
- CCT2 (chaperonin-containing T-complex subunit CCT2)
- SRP1 (karyopherin alpha)
- SIZ1 (SUMO ligase SIZ1)
- DHH1 (DExD/H-box ATP-dependent RNA helicase DHH1)
- RFM1 (Rfm1p)
- MEC3 (Mec3p)
- ABF1 (DNA-binding protein ABF1)
- HOS4 (Hos4p)
- SER33 (phosphoglycerate dehydrogenase SER33)
- DAM1 (Dam1p)
- TCP1 (chaperonin-containing T-complex alpha subunit TCP1)
- RPL16A (60S ribosomal protein uL13 RPL16A)
- CCT6 (chaperonin-containing T-complex subunit CCT6)
- CDC14 (phosphoprotein phosphatase CDC14)
- RPS24A (40S ribosomal protein eS24 RPS24A)
- SSB2 (Hsp70 family ATPase SSB2)
- HMT1 (protein-arginine omega-N methyltransferase HMT1)
- SHG1 (Shg1p)
- CCT7 (chaperonin-containing T-complex subunit CCT7)
- SAM1 (methionine adenosyltransferase SAM1)
- SWD1 (COMPASS subunit protein SWD1)
- HHT2 (histone H3)
- KAP95 (karyopherin beta)
- RPO21 (DNA-directed RNA polymerase II core subunit RPO21)
- PUF3 (mRNA-binding protein PUF3)
- CCT4 (chaperonin-containing T-complex subunit CCT4)
- HOS2 (histone deacetylase HOS2)
- HAT1 (histone acetyltransferase catalytic subunit HAT1)
- HST1 (histone deacetylase HST1)
- SHM2 (glycine hydroxymethyltransferase SHM2)
- CCT3 (chaperonin-containing T-complex subunit CCT3)
- SET1 (histone methyltransferase SET1)
- HHT1 (histone H3)
- ORC1 (origin recognition complex subunit 1)
- CDC19 (pyruvate kinase CDC19)
- CTR9 (Ctr9p)
